catecholamine biosynthetic process
Homo sapiens, Harmonizome dataset GO Biological Process Annotations 2015

The chemical reactions and pathways resulting in the formation of any of a group of physiologically important biogenic amines that possess a catechol (3,4-dihydroxyphenyl) nucleus and are derivatives of 3,4-dihydroxyphenylethylamine. (Gene Ontology, GO_0042423)

Link: http://amigo.geneontology.org/amigo/term/GO:0042423
Set type: biological process

Genes (17):
AGTR2 ATP7A DAO DBH DDC GATA3 GCH1 GPR37 HDC INSM1 NR4A2 PAH PNMT SLC6A3 SNCA TGFB2 TH
